# beta2

Organism: Homo sapiens
Source: Harmonizome dataset GeneRIF Biological Term Annotations
Set type: biological term
Association: gene-biological term associations from literature-supported statements describing functions of genes
Measurement: association by literature curation

Genes (162):
LAMB1, PRKACB, CHRNB2, APOH, ZEB2, ADRB3, RS1, VWF, S100A9, LAMC3, LAMA4, HGF, DEFA1, ICAM1, GABRE, ADCY6, PRKAG1, SCN1A, GUCY1B2, RAP1A, MAPK3, YWHAQ, GNB2, SCN2A, GSK3B,
VNN2, TLR4, CXCL12, RAP2A, TNPO1, ICAM3, PRKAA1, PRKAA2, PXN, RAPGEF3, ANGPT2, TGFBR1, ADRB1, RP2, ISL1, HLA-DQA1, GABRA1, C3, SNAI1, MMP2, GABRB2, TGFB2, FAS, PRKCD, NEUROD1,
CTSK, FOXC1, CACNB1, CCN2, TGFB3, SCN5A, CXCR4, GABRG2, MAFA, ARG2, LTA, VAV1, PSMB2, VMA21, MAPK8, KCNAB2, ROCK1, OPRM1, ADORA2A, ATP1B1, EGFR, RARB, PDCD1, TLN1, ADRA1A,
WAS, THRA, TGFB1, ABL1, RAC1, ITGAL, FBLIM1, GJB2, CD209, RAB11A, ADRB2, LAMB2, DEFB4A, HDAC3, HACE1, PRKCB, FERMT3, KCNMB1, LAMA3, BACE1, MAPK1, DEFB1, F2, IPO5, GNAS,
CAMP, LYN, ITGB1, HLA-DQB1, GRK6, IL1RN, AP2B1, CTSG, SELPLG, CTSZ, ACTB, ARAP3, PDX1, PTGS2, SCN2B, NEU1, SYK, PRTN3, HLA-DRB1, ZEB1, CXCL8, SELP, ATP1A1, ARRB2, PTK2,
APOBEC3G, PLCB2, NFKBIA, RPL7, CYTH1, ITGB2, CYTIP, SIRPA, NFKB1, DCN, HIC1, MPO, CHRM3, CHRNA4, ITGAM, PRKAB2, ATP1B2, HLA-DRB3, ATF2, PURA, PRKAB1, LDLRAP1, PRKAG2, LTB, ARG1,
CHRNA5, MYLK, CDC42, B2M, KCNMB2, LBX1, CD4, ESR2, ITGA9, ARRB1, PTK2B, KCNMA1
